Organism: Bos taurus
Source: Gene Ontology annotations
Aspect: molecular function
Evidence codes: IBA biological aspect of ancestor; IEA electronic annotation

Genes annotated directly (1):
- HS6ST3: enables, IBA; IEA

GO term: heparan sulfate 6-sulfotransferase activity
Catalysis of the reaction: alpha-D-glucosaminyl-[heparan sulfate](n) + 3'-phosphoadenylyl sulfate = 6-sulfo-alpha-D-glucosaminyl-[heparan sulfate](n) + adenosine 3',5'-bisphosphate + H+.
Identifier: GO:0017095
Synonyms: heparan sulfate 6-O-sulfotransferase activity; heparan sulphate 6-O-sulphotransferase activity
Parent terms: is a heparan sulfate sulfotransferase activity
